# GO0003899 dna directed rna polymerase activity

Organism: Mus musculus
Source: miEAA, miRWalk GO mature

microRNAs (5):
mmu-miR-149-5p, mmu-miR-15a-5p, mmu-miR-17-5p, mmu-miR-340-5p, mmu-miR-9-5p
